GO term: cyclin D1-CDK6 complex
Species: Gallus gallus
Database: Gene Ontology annotations
Description: A protein complex consisting of cyclin D1 and cyclin-dependent kinase 6 (CDK6). Cyclins are characterized by periodicity in protein abundance throughout the cell cycle. Cyclin-dependent kinases represent a family of serine/threonine protein kinases that become active upon binding to a cyclin regulatory partner.
Identifier: GO:0097131
Parent terms: is a cyclin-dependent protein kinase holoenzyme complex
Aspect: cellular component
Evidence codes: IEA electronic annotation

Genes annotated directly (1):
- CDK6 (cyclin dependent kinase 6): part of, IEA
